central nervous system disease
Homo sapiens, Harmonizome dataset DISEASES Experimental Gene-Disease Association Evidence Scores

A nervous system disease that affects either the spinal cord (myelopathy) or brain (encephalopathy) of the central nervous system. (Human Disease Ontology, DOID_331)

Set type: disease
Association: gene-disease associations by integrating evidence from experimental studies
Measurement: genetic association by data aggregation from genome-wide association and other genetic association studies

Genes (643):
HLA-DRB1, NOTCH4, CELSR2, LINC02210, TNXB, LRRK2, MEIS1, AIF1, MAP2K5, HLA-DQA2, PRNP, HLA-DQA1, MS4A5, HLA-DOB, BAG6, HLA-B, TOX3, HLA-C, POU5F1, MICB, MICA, BTBD9, WNT3, MOBP, EHMT2,
BST1, SNCA, BCAM, TWIST1, GPR149, IRF4, CFB, UNC13A, M6PR, TNFSF14, AHI1, CCDC62, EIF2AK3, IL22RA2, HMGA2, TRPM8, APOC1, RAB25, ZFP36L1, HLA-DMA, HLA-A, CD86, IL12B, CPQ, HDAC9,
TNFRSF1A, BRD2, CYP24A1, BCL3, ATF6B, STX6, MS4A4A, CDSN, PSORS1C1, METTL1, MEF2D, GAB2, FRMD4A, MTHFD1L, SP140, GPR65, SEMA3A, CBLB, SLC30A7, KIF1B, MCCC1, STAT3, PTPRD, CR1, EPHA1,
CLU, IER3, LINGO1, PICALM, TGFBR2, EOMES, NINJ2, CD6, SUSD2, DHX16, ABCA7, VRK2, PPP1R37, SORL1, CYP19A1, CEACAM16, CD33, CTIF, GLIS3, GAK, MALT1, PRDM16, DKKL1, ZNF767P, MAPK1,
RNASEL, PTPRK, MOB3B, MYC, CD2AP, NFE2L1, TRMT9B, SRRM4, MERTK, CLECL1, C9orf72, ADAMTSL1, CD8B, MPV17L2, CAMSAP2, WNT9A, MTMR7, CIMAP1B, RNF213, SLC15A2, KIFAP3, ZFHX3, PRRT1, BATF, IL2RA,
ZNF292, CAMK1G, DENND3, MLANA, PHACTR1, BCHE, TIAM1, WIPF3, TMEM175, ASTN2, EXTL2, SOX17, ZNF746, NPAS2, BACH2, CHRM3, SCARA3, EDAR, SUPT3H, SLC50A1, PIP4P2, RREB1, RASSF9, UFL1, STMN2,
PCDH7, DNAJC1, DUSP10, SREBF1, ARL15, ST3GAL3, CYP17A1, NUCKS1, SLCO1A2, RPS6KB1, DOCK1, CTNNA3, PBDC1, IL21, SLC1A2, PRRC2A, CD40, HYI, MPHOSPH9, SLC41A1, TBKBP1, MANBA, NECTIN2, ZBTB46, UPP2,
KCNMA1, GRIN2B, TNN, APOC4, EMC1, MMRN1, CD58, CXCR4, IRS1, PTGER4, SPPL2C, TMC3, PLEK, EPS15L1, TYW1B, PCDH11X, ST8SIA4, PLXNA2, RIT2, CCDC82, DIPK1A, EFNA5, ACMSD, MAPT, KANSL1,
CELF2, RFX4, RASGEF1A, CENPV, MAST4, PPP1R3B, F13A1, UNC13C, ELOVL4, EXOC1, SELP, SH3BGRL, BMS1, PCED1B, CXCR5, ARL11, WDR1, C6orf15, PRSS53, CCR3, CLPTM1, USP31, PPA2, TAGAP, PSMB9,
KCNS3, FAM47E, DTWD2, UNC5C, AXIN1, ARAP2, SH3GL2, CDH5, PRND, DCHS2, MMP17, SAE1, PRKCH, DLEU1, RGS14, FAM110D, TAS1R2, QSER1, MXD3, KIAA0513, TMEM74, CADPS2, PPARGC1A, BOK, SUMF1,
NRXN1, RMI2, CMAS, TCF7, SHB, SPSB4, VSNL1, CDH4, AK5, STK36, RFC3, RBBP6, C1orf94, PSD3, KLHL23, LAMA3, DAPL1, PRUNE2, IMPA2, MYNN, RAD21L1, CLEC16A, EDIL3, LUZP2, GLYATL3,
CRACD, SYK, C4orf36, FGF10, RFPL3, PPY2P, CNKSR3, WFDC2, TMEM47, SCN8A, CTSB, ARHGEF10, HACE1, SPTLC3, SPRED2, RSPO2, BIRC3, GPC5, DSG1, SLC2A13, ITGA1, LRRFIP2, MUC21, ZNF433, TTLL7,
ARHGEF2, ADCY9, TOMM40, ITPR2, EFEMP1, VAV2, TRIM27, ATP8B4, ALDH2, STXBP6, NSF, BIN1, FARP1, PHKA2, MMP12, CCDC134, MS4A6A, B4GALT6, EPC2, MSX1, TRIM31, ATXN7L1, PVR, CSMD2, MPZL1,
STAP1, DDAH1, APOE, ATP6V1C1, MARCHF4, PRAG1, AEBP2, CNKSR1, LEKR1, DNAJB11, TMEM72, ZBTB38, MROH8, LINC01551, ZMIZ1, RELN, PARD3, TMEM38B, CSMD1, RGS1, PLEKHG5, LMOD3, PDZRN4, MAMSTR, SLC4A1AP,
ZNF326, IFRD1, PALM2AKAP2, PKNOX2, TNRC6C, ACYP2, DLG2, MYB, PLXNA4, CUEDC1, ZNF221, MPP7, NDFIP1, NCR2, PTPN2, TSPAN8, DNAH11, ASAP1, DGKQ, SCAMP1, RAB38, CDC42EP3, ADCY8, CNTN5, MRGPRE,
ZBP1, NFIB, SLC44A5, FRY, HLA-G, KANK1, IL7R, RBMS3, MAGI2, ADAMTS9, ARID1B, OCA2, KCNB2, ITGAL, UTP20, SLC18A1, RORA, HRK, DPP6, USP15, UNC13B, RAP1A, STK39, SLC45A3, DMXL1,
PAK1, INTS4, LRAT, RPL5, PTGFR, PTMAP5, CDON, IKZF1, RBFOX1, TSPYL4, GFPT2, FRMD6, SLC25A36, GOLGA8B, IGSF5, MIR4315-2, FOLH1B, TLE1, CUBN, PDE9A, SPEF2, PRSS55, ADGRL3, SPTLC1, LINC00588,
UGT1A3, GDA, NLRP11, FIRRM, PRR23E, NXPH1, C1GALT1, SLITRK3, USP36, BICD1, VPS13B, AMY1A, SCN1A, EGFL6, GRXCR1, SLC24A3, CLRN3, GPM6B, STX2, PUM3, SELL, TRIM2, DSG3, FMN2, SORCS1,
WDR7, RMP64, ULK2, CFAP45, STK24, FAS, C9, CARMIL1, ATXN1, CSNK1G3, KDM4A, CCNG1, CNOT2, TLL1, PTPRF, PRDM15, ZNF320, ZNF385D, CAND1, TRIM26, PCSK5, ZFP64, RNF6, MYOF, GIMAP5,
DOK5, TRAF3, LMNB1, SLC2A9, ROR1, TASP1, LINC00587, DKK2, ODAPH, PAK2, ZNF28, ITGA8, DIAPH3, CTBP2, PDS5B, HIVEP2, RPN2, CLVS1, JARID2, MEOX2, PCNX1, ERVFRD-1, AXDND1, NUBPL, OTOG,
COLGALT2, SUSD1, S100A6, TNFAIP3, POLR3B, POLN, BUD13, KLHL27, IL12A, COL13A1, RCHY1, PAX2, MET, PCGF5, MS4A4E, PHEX, MAP2K6, TBATA, YWHAG, FHDC1, NRXN3, SPANXN3, FAM149A, ME2, SHROOM3,
DAB1, COL27A1, OR52K3P, VIL1, CPAMD8, EN1, NWD2, TNFSF4, MFHAS1, ARSB, MRE11, CNTN4, ASB3, ADGRG1, FOXO3, MRPL14, BRINP3, IGF2R, MGST3, SCG5, RUFY2, CPEB4, CPNE4, SLC71A2, SCAND3,
EMSY, GFRA2, SLC17A2, ZIC5, STAG2, NCKAP5, SCN7A, ATRIP, HMGB1, PKHD1, POU2F3, SLC39A11, PITPNC1, SEC11C, AACS, CDH8, ETV6, ANKS1B, KLHL29, METTL15, PROX1, ALDH18A1, SVIL, POPDC1-AS1, SCAF11,
DIP2C, TRAM1L1, FHIT, POPDC3, SEMA6A, NME9, LMO2, NAV1, HDGFL1, ATF6, SASH1, IGLL1, SEMA5A, MORN2, CNTNAP4, MXI1, SCN2A, PHLPP2, VTI1A, THSD7A, NT5C1A, KPNB1, LINC02872, SAMD12, BASP1,
STK11, KCNG2, ADRA1A, SPAM1, ACP5, UTS2B, AP3B1, DISC1, LIPC, AAK1, FUT8, OPRD1, NCAM1, MAL2, CYB5R5, CALR3, MBOAT2, PLA2G4A, POP1, ABCA1, KCNIP1, SURF6, RPL14P1, EDN2, RAD51AP2,
RNF114, RBMS1, CRYBG1, INA, CTC1, MIR99AHG, SLC35E1, CNTNAP2, TCF12, ST6GAL2, SPMIP7, SLC28A1, HAS2, RASSF2, ADGRG6, MYT1L, CHL1, OR9G1
